phototaxis
Drosophila melanogaster, Gene Ontology annotations

The directed movement of a motile cell or organism in response to light.

Identifier: GO:0042331
Synonyms: phototactic behavior; phototactic behaviour; taxis in response to light
Parent terms: is a response to light stimulus; is a energy taxis
Child terms with annotated genes: positive phototaxis (3); negative phototaxis (5)
Aspect: biological process
Evidence codes: IDA direct assay; IEA electronic annotation; IMP mutant phenotype; NAS non-traceable author statement

Genes annotated directly (10):
- ATP6AP2 (ATPase H+ transporting accessory protein 2): involved in, IMP PMID:26376863
- cdm (cadmus): involved in, IMP PMID:14504225
- lap (like-AP180): involved in, IMP PMID:14504225
- ninaE (neither inactivation nor afterpotential E): involved in, IMP PMID:19303299
- Nmdar1 (NMDA receptor 1): involved in, IDA PMID:20039946
- nonA (no on or off transient A): involved in, NAS PMID:11715043
- Sec15 (Secretory 15): involved in, IMP PMID:15848801
- slgA (sluggish A): involved in, IMP PMID:2499511
- svp (seven up): involved in, IMP PMID:14504225; IEA
- Timp (Tissue inhibitor of metalloproteases): involved in, IMP PMID:10961449

Shown not to apply (1):
- Fmr1 (Fragile X messenger ribonucleoprotein 1): involved in, IMP PMID:12086644

Further genes annotated to more specific terms (8):
dlg1, Gr28b, Gycalpha99B, M6, Ptth, tim, tor, TrpA1
